# LS1034 LARGE INTESTINE

Organism: Homo sapiens
Source: Enrichr library Cancer Cell Line Encyclopedia
Set type: genes highly expressed in a cancer cell line relative to other lines
Resource: https://portals.broadinstitute.org/ccle/home

Genes (207):
LOC100505782, PLEKHG6, LGALS4, KRT38, LOC100506642, POF1B, LOC100506075, SPINK1, HSD3B1, MLEC, SLC39A5, IL20RA, WDR24, SORBS1, LOC100289019, LRRC19, CHDH, HOTTIP, CFAP92, CAB39L, MOGAT3, F2, CPXCR1, SFTPA2, LOC254099,
KRT40, LOC100507410, DUSP18, AKNAD1, ENGASE, SLC6A4, RUBCNL, GPR15LG, EPS8L3, NT5DC4, TPSG1, ANO9, FABP1, CLIC5, LOC100505933, SLC1A7, LOC388780, CCL24, GPSM2, SGK2, FUT4, MYH7B, DRD2, LOC100133190, C3orf85,
FUT6, C2, ITFG2, TMPRSS2, SMOC2, LY6G6D, BCL2L14, SAMD5, TRIM15, DPEP1, PCDHGA10, NAT2, LOC100506599, SLCO2B1, PRSS36, RDH12, TINAG, CLRN3, NAA30, HKDC1, KLHL35, AXIN2, CCDC186, AOC1, DIO3OS,
HCN1, GZMB, CALML4, KLC4, A1CF, POU5F1P3, LOC100216546, LOC100506860, SKAP1, LOC100128511, APOLD1, CEL, KRT74, C1RL-AS1, IL33, TFF2, LOC100507594, PIWIL2, LRRC75A, ANKS4B, NOX1, GPA33, SLC5A9, SPATA8, LRRC66,
CRYBG2, ACSL6, HCG26, NR1I2, KRTAP3-3, PRR9, TLDC2, KRT20, RNF43, LOC100049716, APOA2, CREB3L3, MYO15B, GUCY2C, SLC12A2, SPATA12, C1orf105, CRB2, PMFBP1, AIFM3, L3MBTL3, CDH17, PPP1R14D, GIPC2, PDE2A,
NKD1, SLC3A1, RORA, HSD11B2, IYD, USH1C, PDE10A, FPR3, ARL5B, MYL3, LOC646627, TTC39B, HEPH, KLK1, CAPN8, CYP2B6, PRAP1, HOXB9, ABLIM2, AGT, ABCB1, LARGE2, HOXB3, PCCA, C15orf62,
TMSB4Y, MAT1A, SBSPON, PAN3-AS1, GPR35, IHH, LOC100272217, TRIM31, CDHR5, AOAH, LOC646168, LPAR5, LOC255512, LRRC31, MYO1A, PGGHG, PLB1, APOBEC1, FHIP1B, SCN5A, HOXA11-AS, MEP1A, PAH, PRSS1, MYO7B,
NOSTRIN, PNLIPRP2, CDX2, MUC13, PIWIL4, TREML2, H19, LOC100134229, ANKRD40CL, CIDEC, TUBAL3, STYXL2, PHGR1, LOC100506373, TH, ATP10B, MLLT3, CDX1, DIO3, VIL1, GUCA2A, SLC51B, MYOM3, ASCL2, TGM3,
ZNF503-AS1, FUT3, ASPRV1, LOC100130855, LCN12, NAV2-AS4, LOC404266
